Neuroendocrine cell, Thymus
Homo sapiens, CellMarker 2.0

Cell Ontology: CL:0000165
Papers: Novel Combination of Surface Markers for the Reliable and Comprehensive Identification of Human Thymic Epithelial Cells by Flow Cytometry: Quantitation and Transcriptional Characterization of Thymic Stroma in a Pediatric Cohort. Frontiers in immunology 2021 (PMID 34659232)
Tissue: Thymus
Condition: normal

Marker genes (2):
- NEUROD1 (neuronal differentiation 1): experiment (PMID 34659232)
- CHGA (chromogranin A): experiment (PMID 34659232)
